phosphoanandamide dephosphorylation
Macaca mulatta, Gene Ontology annotations

The process of removing one or more phosphate groups from a phosphorylated anandamide.

Identifier: GO:0035644
Parent terms: is a dephosphorylation
Aspect: biological process
Evidence codes: IEA electronic annotation

Genes annotated directly (1):
- PTPN22 (protein tyrosine phosphatase non-receptor type 22): involved in, IEA
